Relations of Homo sapiens IFT56 in curated interaction databases, through Pathway Commons

IFT56 interacts with ABTB2 (BioGRID) [PMID 33961781]; AMZ1 (BioGRID) [PMID 33961781]; ANKRD55 (BioGRID) [PMID 31620119]; ARL13B (BioGRID) [PMID 26186194]; ATG7 (BioGRID) [PMID 33961781]; B4GALT2 (BioGRID) [PMID 33961781]; BAG2 (BioGRID) [PMID 33961781]; BICD1 (BioGRID) [PMID 28718761]; CDC16 (BioGRID) [PMID 33961781]; CDC25B (BioGRID) [PMID 28675297]; CLEC16A (BioGRID) [PMID 36538041]; CLUAP1 (BioGRID) [PMID 29615496]; DNAJB8 (BioGRID) [PMID 33957083]; DNAJC7 (BioGRID) [PMID 33957083]; EEF1AKMT2 (BioGRID) [PMID 33961781]; FAM167A (BioGRID) [PMID 33961781]; FAM43A (BioGRID) [PMID 33961781]; FKBP5 (BioGRID) [PMID 35271311]; GLI1 (IntAct/BioGRID) [PMID 25609649]; HERC1 (BioGRID) [PMID 33961781]; HK3 (IntAct/BioGRID) [PMID 26186194, 28514442]; HNF4A (BIND) [PMID 14988562]; HOOK1 (BioGRID) [PMID 28718761]; HSPA8 (BioGRID) [PMID 33961781]; HUWE1 (BioGRID) [PMID 33961781].
IFT56 interacts with IFT172 (IntAct/BioGRID) [PMID 27173435]; IFT20 (IntAct/BioGRID) [PMID 27173435]; IFT22 (IntAct/BioGRID) [PMID 27173435, 33961781]; IFT25 (IntAct/BioGRID) [PMID 27173435, 35271311]; IFT27 (IntAct/BioGRID) [PMID 27173435, 33961781]; IFT46 (IntAct/BioGRID) [PMID 27173435, 33961781]; IFT52 (IntAct/BioGRID) [PMID 27173435]; IFT57 (IntAct/BioGRID) [PMID 26186194, 28514442, 33961781]; IFT70A (IntAct/BioGRID) [PMID 27173435, 28514442, 33961781]; IFT70B (IntAct/BioGRID) [PMID 27173435, 28514442, 33961781, 35831314]; IFT74 (IntAct/BioGRID) [PMID 27173435, 35831314]; IFT80 (IntAct/BioGRID) [PMID 27173435]; IFT81 (IntAct/BioGRID) [PMID 27173435, 35831314]; IFT88 (IntAct/BioGRID) [PMID 27173435, 35831314]; KATNIP (IntAct) [PMID 26714646]; KLHL34 (BioGRID) [PMID 33961781]; KRT2 (BioGRID) [PMID 33961781]; LCA5 (IntAct/BioGRID) [PMID 26638075]; MARCHF7 (BioGRID) [PMID 33961781]; MLF1 (BioGRID) [PMID 33961781]; NIN (BioGRID) [PMID 28718761]; NPLOC4 (BioGRID) [PMID 26389662]; OBI1 (BioGRID) [PMID 33961781]; PANK4 (BioGRID) [PMID 33961781]; PPP4R1L (BioGRID) [PMID 33961781].
IFT56 interacts with PTPN21 (BioGRID) [PMID 27432908]; RCCD1 (BioGRID) [PMID 33961781]; RECQL4 (BioGRID) [PMID 29229926]; TGOLN2 (BioGRID) [PMID 35696571]; TRMU (BioGRID) [PMID 33961781]; TUBA1A (BioGRID) [PMID 33961781]; TUBB8 (BioGRID) [PMID 33961781]; UBXN10 (BioGRID) [PMID 26389662]; UFD1 (BioGRID) [PMID 26389662]; VCP (BioGRID) [PMID 26389662]; XPO1 (BioGRID) [PMID 26673895]; ZNF579 (BioGRID) [PMID 26186194].
IFT56 is in a complex with CLUAP1 (IntAct) [PMID 14681455, 22118932, 23945166, 26498262, 26980730, 29272450]; IFT172 (IntAct/CORUM) [PMID 14681455, 22118932, 23945166, 26498262, 26980730, 29272450]; IFT20 (IntAct/CORUM) [PMID 14681455, 22118932, 23945166, 26498262, 26980730, 29272450]; IFT22 (IntAct/CORUM) [PMID 14681455, 22118932, 23945166, 26498262, 26980730, 29272450]; IFT25 (IntAct/CORUM) [PMID 14681455, 22118932, 23945166, 26498262, 26980730, 29272450]; IFT27 (IntAct/CORUM) [PMID 14681455, 22118932, 23945166, 26498262, 26980730, 29272450]; IFT46 (IntAct/CORUM) [PMID 14681455, 22118932, 23945166, 26498262, 26980730, 29272450]; IFT52 (IntAct/CORUM) [PMID 14681455, 22118932, 23945166, 26498262, 26980730, 29272450]; IFT57 (IntAct/CORUM) [PMID 14681455, 22118932, 23945166, 26498262, 26980730, 29272450]; IFT70B (IntAct/CORUM) [PMID 14681455, 22118932, 23945166, 26498262, 26980730, 29272450]; IFT74 (IntAct/CORUM) [PMID 14681455, 22118932, 23945166, 26498262, 26980730, 29272450]; IFT80 (IntAct/CORUM) [PMID 14681455, 22118932, 23945166, 26498262, 26980730, 29272450]; IFT81 (IntAct/CORUM) [PMID 14681455, 22118932, 23945166, 26498262, 26980730, 29272450]; IFT88 (IntAct/CORUM) [PMID 14681455, 22118932, 23945166, 26498262, 26980730, 29272450]; TRAF3IP1 (IntAct/CORUM) [PMID 14681455, 22118932, 23945166, 26498262, 26980730, 29272450].